# positive regulation of stress fiber assembly

Organism: Homo sapiens
Source: Harmonizome dataset GO Biological Process Annotations 2015
Set type: biological process

Any process that activates or increases the frequency, rate or extent of the assembly of a stress fiber, a bundle of microfilaments and other proteins found in fibroblasts. (Gene Ontology, GO_0051496)

Genes (38):
- APOA1 (apolipoprotein A1)
- ARHGEF10 (Rho guanine nucleotide exchange factor 10)
- ARHGEF15 (Rho guanine nucleotide exchange factor 15)
- BAG4 (BAG cochaperone 4)
- BRAF (B-Raf proto-oncogene, serine/threonine kinase)
- CARMIL1 (capping protein regulator and myosin 1 linker 1)
- CCN2 (cellular communication network factor 2)
- EPHA1 (EPH receptor A1)
- EVL (Enah/Vasp-like)
- FHOD1 (formin homology 2 domain containing 1)
- GPR65 (G protein-coupled receptor 65)
- ITGB1BP1 (integrin subunit beta 1 binding protein 1)
- KISS1R (KISS1 receptor)
- LIMK1 (LIM domain kinase 1)
- MTOR (mechanistic target of rapamycin kinase)
- MYOC (myocilin)
- NF2 (NF2, moesin-ezrin-radixin like (MERLIN) tumor suppressor)
- NOX4 (NADPH oxidase 4)
- PAK1 (p21 (RAC1) activated kinase 1)
- PFN1 (profilin 1)
- PFN2 (profilin 2)
- PPM1E (protein phosphatase, Mg2+/Mn2+ dependent 1E)
- PPM1F (protein phosphatase, Mg2+/Mn2+ dependent 1F)
- RAC1 (Rac family small GTPase 1)
- RAPGEF3 (Rap guanine nucleotide exchange factor 3)
- RGCC (regulator of cell cycle)
- RHOA (ras homolog family member A)
- S100A10 (S100 calcium binding protein A10)
- SDC4 (syndecan 4)
- SERPINF2 (serpin family F member 2)
- SFRP1 (secreted frizzled related protein 1)
- SMAD3 (SMAD family member 3)
- SORBS3 (sorbin and SH3 domain containing 3)
- TAC1 (tachykinin precursor 1)
- TACR1 (tachykinin receptor 1)
- TPM1 (tropomyosin 1)
- WNT11 (Wnt family member 11)
- WNT4 (Wnt family member 4)

Link: http://amigo.geneontology.org/amigo/term/GO:0051496
